GO term: fruit valve development
Species: Arabidopsis thaliana
Database: Gene Ontology annotations
Description: The process whose specific outcome is the progression of the fruit valve over time, from its formation to the mature structure. The fruit valve is a part of a fruit that splits apart when the fruit dehisces.
Identifier: GO:1990059
Parent terms: is a post-embryonic development; is a plant gross anatomical part developmental process; part of fruit development
Aspect: biological process
Evidence codes: IGI genetic interaction

Genes annotated directly (2):
- GH9B18 (glycosyl hydrolase 9B18): acts upstream of or within, IGI with MAN7 PMID:29348141
- MAN7 (Glycosyl hydrolase superfamily protein): acts upstream of or within, IGI with GH9B18 PMID:29348141
